Cell type: Lymphatic endothelial cell, Lung
Species: Mus musculus
Database: CellMarker 2.0
Cell Ontology: CL:0002138
Papers: Short-term exposure to intermittent hypoxia leads to changes in gene expression seen in chronic pulmonary disease. eLife 2021 (PMID 33599610) | Generation of Pulmonary Endothelial Progenitor Cells for Cell-based Therapy Using Interspecies Mouse-Rat Chimeras. American journal of respiratory and critical care medicine 2021 (PMID 33705684)
Tissue: Lung
Condition: normal

Marker genes (3):
- Mmrn1 (multimerin 1): experiment (PMID 33599610)
- Prox1 (prospero homeobox 1): experiment (PMID 33599610, 33705684)
- Thy1 (thymus cell antigen 1, theta): experiment (PMID 33705684)
